Factor: Brd4 (bromodomain containing 4)
Species: Rattus norvegicus
Database: ChIP-Atlas target genes
Method: ChIP-seq peaks within 1 kb of the transcription start site, averaged over public experiments; at most 1,000 genes are listed

Genes ranked by mean peak score (1000):
Dync2i2, Vezf1, LOC499584, Uspl1, Zfat, Ccn2, Eif3c, Hexim2, H4c14, Arl14ep, Mdm4, Zc3h6, Fra10ac1, Ndufs7, Cltc, Agbl5, Vps51, Eif4b, Mrpl21, Ighmbp2, Calm2, Dpy19l4, Mob4, Smndc1, Rhbdd3,
Ewsr1, Kmt5b, Spg11, Crppa, Eif4a2, Mtf2, Ddx39b, Kdm3a, Ankrd40, Prmt5, Ankrd1, Polr3e, Mef2a, Gnb2, Zfp580, Zfp518a, Adnp, Polr3b, Thbs1, Rsrc2, Kntc1, Calm1, Drc8, Ppp6r3, Rpl37,
Cox20, Snrnp27, Zbtb45, Atp5mc2, Gtf3c6, Hist2h2aa3, Cipc, Ywhae, Rnf6, Tmem17, Tnrc6a, Rnf14, Rfx3, Deaf1, Ccdc107, Rpl17, Acp2, Sf3b3, Cog4, Pip4p2, Sem1, Fmc1, Pigc, Yeats4, Ubc,
Rps26, Mettl25, Ccdc59, Bloc1s1, Fam227b, Rdm1, Tob2, Slc39a13, Tatdn3, Nsl1, Zfp143, Mrpl1, Hspa8, C10h17orf75, Kif11, Mrpl15, Nme1, Mettl9, Nipsnap2, Med17, Eapp, Ogt, Hist1h2bq, Usp30, Trmo,
Trdmt1, Rpl29, Jrk, Slc9a8, Scd2, Alkbh3, Ubb, Polr2m, Krcc1, Polr1h, Hemk2, Morf4l1, Dynlt2, Echdc1, Zkscan8, Dennd6b, Ulk2, Naca, Ins1, Srsf1, Bloc1s6, Zc3h11a, Uqcc3, Zfp266, Pim3,
Sfr1, Ppp1cc, Tab1, Zranb2, Nup62, Utp3, Mrpl58, Nsfl1c, Rab11a, Rbbp4, Med16, Pigq, Arhgef12, Snrpb, Ndufc2, Snrnp200, Rdh14, Rpl21, Tkfc, Mtif2, Ddb1, Scyl1, Rps15a, Ube2d3, Sacm1l,
Nsd1, Rpl27, Eif5, Nek4, Fbxw4, Ift56, Nrf1, Foxj3, Tmem209, Ssmem1, Cnot10, Dcaf10, Rhog, Crem, Sppl2a, Mtbp, Mrpl13, Fbxo4, Zbtb40, Atf4, Dcp1a, Usp47, Stx16, Pten, Nop56,
Srp19, Zfp292, Psmd3, Mllt10, Heatr6, Eef1akmt2, Ino80c, Kptn, Sirt6, Letmd1, Syvn1, Raf1, Eef1g, Timm44, Gtf2i, Ywhaz, Maip1, Krr1, Amn1, Slc3a2, Gorasp2, Cacybp, Dcph1, Hnrnpa3, Ddx55,
Tbc1d7, Rptor, Exosc4, C1h11orf58, Rps8, Rnls, Guf1, Gtf3c3, Gtf2h2, Borcs7, Cct6a, Copb1, Bms1, Tmem242, Rexo4, Mettl26, Smarcd1, Gabpb1, Gosr1, Tia1, Rpl32, Zfp207, Lta4h, Ints4, Nip7,
Cog8, Mrps31, Snf8, Atp5f1a, Rps3, Rps14, Lactb2, Pum1, Mtmr10, Tlk2, Gin1, Zfp148, Kdm5a, Hnrnpu, Cbx5, B4galt7, Dhps, Trmu, Rab11fip2, Ide, Pcbp2, Adamts10, Mfsd1, Rnf7, Cyp51,
Tti2, Chrac1, Kmt2e, Ltbr, Ncbp3, Rps17, Alg3, Cyp1b1, Pex3, Adat2, Metap2, Rbm39, Chordc1, Txndc15, Supt7l, Slc4a1ap, Secisbp2, Nbn, Gosr2, Ift81, Mrps15, Pus10, Ppp4r3b, Pex13, Tmem216,
Snx17, Eif2b4, Atxn10, Rpl5, Slc38a2, Ing4, Tut1, Nucks1, C13h1orf53, Tmx1, Zfx, Tuba1b, Thumpd1, Ufc1, Dync1li2, Ndufs3, Kbtbd4, Rps19bp1, Hmgxb4, Uqcc6, Snrnp70, Psmd9, Vldlr, H3c15, Ccnc,
Cd63, Poldip3, Ptma, Lyrm2, Rnpc3, Drap1, Bles03, Tcf12, Ptpmt1, Zdhhc17, Parva, Alg10, Elac1, Atg10, Dynll2, Rsad1, Pum3, Ddx17, Ppp1r10, Mrps18b, Mdm2, Naa35, Ndufaf1, Sumf1, Rmp64,
Elob, Sfswap, Yap1, Cflar, Ube2i, Pole4, Snx5, Mgme1, Dhx38, Itgb1, Anapc5, Mrpl16, Hnrnpa1, Pafah1b2, Ankrd24, Cfap418, Casc3, Rab33b, Ndufs2, Cryz, Tpk1, Wwc2, Srsf6, Ptpn2, Marchf6,
Cdk5rap1, Rpl6, Commd7, Notch2, Golga3, Zfp52, Tmed2, Adam17, Zkscan3, Ndufa9, Cdc42, Ankle2, Lipt2, Stat3, Nhlrc2, Nedd4, Dclre1a, Trip12, Sptlc1, Fbxo36, Tbpl1, Actr3, Ndufb8, Cox8a, Ube2z,
Rps7, Fech, Gtpbp4, Epc1, Gtpbp8, Sf1, Syt7, Ttc39d, Srsf7, Serbp1, Atad1, Tardbp, Pafah1b1, Srsf3, Zfp282, Ubqln1, Pan2, Rpl26, Rufy1, Selenot, Gfpt1, Taco1, Phax, Pabir1, Zfp105,
Zdhhc6, Vti1a, Ccdc124, Cep120, Zbtb38, C1h10orf88, Coq10b, Rpl3, Sh2b1, Dguok, Cops7a, Mrpl48, Lrriq3, Fth1, Fpgt, Tmem134, Cct7, Dcaf8, Proser1, Rela, Zmpste24, Fbxo38, Psmb3, Arnt, Tmem250,
Tmem101, Rpl24, Trappc6b, Actb, Dus1l, Cep63, Fbxw2, Calm3, Fam149b1, Nuf2, C5h1orf174, Zfp706, Hspa9, Rpl9, Lias, Mppe1, Klhl9, Smim8, Dtwd2, Sf3b4, Vps9d1, Spcs2, Rps15, Ubap2l, Ltap1,
Atp5pd, Rpl30, Eef1a1, Eloa2l, Zfp26, Trip11, Plekhg2, Zfp428, Klhl7, Vps25, Trap1, Secisbp2l, Otud7b, Mrpl23, Cstf2t, Nipal2, Xpnpep3, St13, Stat6, Polr1b, Gtf2a1, Fundc2, Tpm4, Taf6, Ist1,
Cnpy4, Dusp1, Arhgap35, Ndufb3, Hycc2, Pprc1, Neurl4, Ppp1r2l1, Dhx36, Rad23a, Rpl13a, Atp5mc3, Trpm7, Prdm2, Ccz1, Ppp1ca, Tubgcp5, Ywhag, Rps27a, Rab21, Gtf2b, Clhc1, Trim65, Fam111a, Ift38,
Mtmr9, Acyp2, Wtap, Cct4, Atg4c, Bhlhe40, Septin7, Stxbp3, Mrps18c, Helq, Scaf8, Afg1l, Rpl11, Xtbd1, Brf2, Hspb2, Cryab, Ptrhd1, Letm2, Ube2d2, Mmadhc, Hps5, Gtf2h1, Eed, Sdcbp,
Rgl2, Rabggtb, Thoc1, Akr1a1, Det1, Cops8, G2e3, St7l, Capza1, Cuedc2, Man2c1, Slc35a3, C4h2orf42, Atl3, Stx18, Kat8, Sil1, Naa25, Zfp637, Agk, Zfp24, Dis3l2, Patl1, Ppp2r2a, Myl12a,
Rnf185, Gbe1, Opa1, Mmaa, Yju2, Thumpd3, Slc61a1, Stx4, Lrfn4, Wbp4, Rps29, Rack1, Dars1, Taf5, Smn1, Psen2, Srxn1, F8a1, Nhej1, Mtmr2, Eif4g2, Ino80e, Hirip3, Txnrd2, Faf2,
Comt, Pnisr, Rps20, Snx18, Eprs1, Mterf4, Dhrsx, H2ac25, H2bc27, Mrpl12, Bclaf1, Trmt112, Prdx5, Ube3a, Pex7, Rbks, Mat2a, Babam2, Ddx1, Snrnp35, Arf1, Tbc1d19, Nmi, Irf2bp1, Ssbp1,
Pigv, Bcl7b, Mvk, Lats1, Siral2, Pyroxd1, Gpr137, Bad, Otub1, Tm2d1, Patj, Dclre1b, Baz1b, Ap4b1, Csrnp2, C20h6orf89, Mcl1, Tgfb1i1, Rabl6, Zfp422, Cdk12, Sp1, Dek, Ccdc91, Rbm34,
Dut, Hcfc2, Ranbp2, Echdc3, Ttc4, Eif3d, Stag2, Anapc15, Mapkapk5, Cradd, B3gat3, Ctnnd1, Spag9, Sumo3, Phkb, Itfg1, Hes1, Npm1, Serpinh1, Septin2, Hdlbp, Rbbp5, Tbck, Rpl35al1, Drc9,
Cdc27, Aimp1, Tmco1, Ddx18, Ndufv1, Med23, Abhd16a, Sf3b2, Rcan1, Mcrs1, Zfp9, Tbrg1, Cdipt, Oaz1, Eif3el1, Atp5mf, Pggt1b, Epm2a, Eif2d, Rmp24, Tcea1, Snrpd1, Zfand2a, Chtop, Lrrc58,
Zcchc4, Ranbp6, Fdxacb1, Sde2, Ppp4r3a, Tfip11, Mcu, Dmtf1, Atxn7l3b, Ptpn14, Ncam1, Ctcf, Ppia, Gnl3, Cnbp, Ythdf3, Tsnax, Slc33a1, Isy1, Cep78, Dmap1, Tmt1a, Zkscan7, Lamp1, Ier3,
Cpped1, C13h2orf76, Ddx20, Dbi, Retreg2, Cnppd1, Zbtb26, Rabgap1, Pdcd2, Usf1, Sspn, Stam, Son, Sdhc, Upf3a, Rpl19, Hus1, Uros, Bccip, Nup153, Sumo1, Snapin, Sec24a, Sar1b, Ccdc71,
Mrpl44, H2ac21, Fastk, Lsm14a, Myh9, Mff, Ythdf2, Tbc1d14, Pts, Frg1, Prkacb, Rpl41, Ran, Srd5a3, Ccnt2, Sugt1, LOC100360244, Cox7c, Smarcad1, Map2k7, Trub2, Coq4, Brf1, Prdx1, Lamtor1,
Aldoa, Txnl4a, Naa12, Nfkbiz, Bcap29, Nelfb, Smarce1, Ints5, Gucd1, Ppig, Stag1, Picalm, Wdr4, Ccdc174, Tomm40l, Setdb1, Pskh1, Cutc, Cox15, Tm9sf4, Rtn4, Vps13b, Atg16l1, Dcps, Gart,
Timm22, Rpl15, Nkiras1, Nsrp1, Dusp6, Trib1, Fsaf1, Gnpat, Hnrnpdl, Cisd2, Adprs, Dennd6a, Cops2, Chmp3, Nfkbil1, Fam8a1, Ankrd37, Rbm25, Vps35l, Snw1, Mtdh, C13h1orf74, Ddx5, Cep95, Timm21,
Hexim1, Spns1, Gdi1, Zfp91, Rpl37a, Tsen15, Parp2, Coq9, Ciapin1, H1f0, Nsa2, Kif20a, Gfm2, Usp9x, Ddhd2, Maz, Dctn4, Xkr5, Tbc1d5, Btf3, Syde2, Ppp2r1a, Egln2, Noc3l, Eid1,
Cyp20a1, Acta2, Poglut1, Pgap3, Gadd45gip1, Zdhhc1, Rhobtb1, Vps36, C1h11orf98, Micu3, Cavin3, Map4k4, Csnk1a1, Coq7, Ambra1, Man1b1, Edn1, Zfp629, Usp14, Slc44a1, Cstf1, Rpp30, Clcn7, Slc20a1, Dstyk,
Ciao3, Serpine1, Rhoq, Thtpa, Mrpl20, Ikzf5, Acadsb, Slx1b, Dhx8, Atp6v1g2, Coasy, Cast, Tmem138, Ska2, Ubiad1, Nvl, Pkd1, Atp6v0a1, Srrd, Cul5, Aars2, Riok2, Virma, Wdr41, Kat7,
Supt5h, Ptpn9, Ndel1, Tor2a, Slc39a9, Erh, Oxnad1, Dph3, Parl, G3bp1, Ccni, Ubap2, Samm50, Ncstn, Mrps35, Copa, Mpc2, Dcaf6, Clptm1, Snrpe, Spred3, Ggn, Dph5, Rcor3, Rad54l2,
Antkmt, Sbf2, Eif1b, Itfg2, Pum2, Rpl34, Gab2, Cluh, Tra2b, Mbd3, Mtres1, Fus, Cxxc1, Bax, Ptar1, Klhl20, Ybx1, Ppm1a, Polr2k, Ddx6, Cyth2, Xpot, Prtfdc1, Rps3a, Washc2c,
Hist1h2bg, Rnps1, Sbno1, Ccm2, Atp9b, Sugct, Mplkip, Csnk2a1, Amotl2, Nsmce4a, Micu2, Ybey, Mcm3ap, Abcb8, Ngly1, Prr11, Arf6, Cfap298, Psmd12, Fem1b, Zfp689, Rpl23, Csnk1d, Setd5, Nop58,
Mrps18a, Ptpa, Crat, Kctd11, Rac1, Mettl5, Pcm1, Commd1, Lsm12, Ciao2b, Tuba1a, Slc9a1, Eif2s2, Rab2a, Gemin7, Tssc4, Kdm8, H4c1, Hist1h2ah, Ptges3, Cops3, Yipf2, Timm29, Zfp655, Wars1,
St7, Bcl2l1, Tent2, Klf13, Irs2, Stn1, Tmco6, Ndufs8, Cul1, Rttn, Ssr1, Snrpa1, Kctd5, Txnip, Trmt10a, Chchd5, Birc6, Mnat1, Med6, Dgat1, Atpaf1, Lrrc59, Stk40, Rce1, Gmeb2
